Gene set: RALBP1
Organism: Homo sapiens
Source: Harmonizome dataset NURSA Protein-Protein Interactions
Set type: interacting protein
Association: protein-protein associations by co-occurrence of proteins in complexes recovered using IP-MS
Measurement: protein complex by immuno-precipitation followed by mass spectrometry
ralA binding protein 1. RALBP1 plays a role in receptor-mediated endocytosis and is a downstream effector of the small GTP-binding protein RAL (see RALA; MIM 179550). Small G proteins, such as RAL, have GDP-bound inactive and GTP-bound active forms, which shift from the inactive to the active state through the action of RALGDS (MIM 601619), which in turn is activated by RAS (see HRAS; MIM 190020) (summary by Feig, 2003 [PubMed 12888294]).[supplied by OMIM, Nov 2010] (NCBI Entrez Gene Database, 10928)
Link: http://www.ncbi.nlm.nih.gov/gene/10928

Genes (1):
- REPS1 (RALBP1 associated Eps domain containing 1)
